# Constitutional delay of growth and puberty

Organism: Homo sapiens
Source: DisGeNET, all sources
Class: Disease or Syndrome

Score below 0.1, mostly text-mined (16):
- GNRHR (gonadotropin releasing hormone receptor)
- GHSR (growth hormone secretagogue receptor)
- GH1 (growth hormone 1)
- GSS (glutathione synthetase)
- IGSF1 (immunoglobulin superfamily member 1)
- LEP (leptin)
- LEPR (leptin receptor)
- RMRP (RNA component of mitochondrial RNA processing endoribonuclease)
- TACR3 (tachykinin receptor 3)
- SEMA3A (semaphorin 3A)
- IL17RD (interleukin 17 receptor D)
- CHD7 (chromodomain helicase DNA binding protein 7)
- WDR11 (WD repeat domain 11)
- SPRY4 (sprouty RTK signaling antagonist 4)
- IGSF10 (immunoglobulin superfamily member 10)
- LIN28B (lin-28 RNA binding posttranscriptional regulator B)

UMLS: C0342538
